Organism: Bos taurus
Source: Gene Ontology annotations
Aspect: biological process
Evidence codes: IBA biological aspect of ancestor; IEA electronic annotation

Genes annotated directly (2):
- TRNP1 (TMF1 regulated nuclear protein 1): involved in, IBA; IEA
- TUBA1A (tubulin, alpha 1a): involved in, IEA

Further genes annotated to more specific terms (7):
KIF14 CBLN1 ZNF365 FAIM2 DLL1 GRID2 PROX1

GO term: cerebellar cortex morphogenesis
The process in which the anatomical structure of the cranial nerves are generated and organized. The cerebellar cortex is a thin mantle of gray matter that covers the surface of each cerebral hemisphere. It has a characteristic morphology with convolutions (gyri) and crevices (sulci) that have specific functions. Six layers of nerve cells and the nerve pathways that connect them comprise the cerebellar cortex. Together, these regions are responsible for the processes of conscious thought, perception, emotion and memory as well as advanced motor function.
Identifier: GO:0021696
Parent terms: is a anatomical structure morphogenesis; part of cerebellum morphogenesis; part of cerebellar cortex development
Child terms with annotated genes: cerebellar granular layer morphogenesis (4); cerebellar molecular layer morphogenesis (2); cerebellar Purkinje cell layer morphogenesis (3); cerebellar cortex formation (5); cerebellar cortex structural organization (2)
